Transcription factor: ZNF564 (zinc finger protein 564)
Species: Homo sapiens
Database: ChEA3 tissue library, colon
Content: genes co-expressed with the factor in samples of this tissue

Co-expressed genes (300):
BCLAF3, ZNF552, ADAD2, STMND1, CNGB3, ZNF613, AC136289.1, AP000705.8, LRRC10, C1QTNF9, GXYLT1P4, CARM1LP, KLKP1, RP11-257K9.8, AL138479.3, SLC25A34, RRN3P3, CTD-3006G17.2, OR7E12P, ZNF44, AC007389.2, DTWD2, ZNF729, REDIC1, RP11-231I13.2,
OR7E55P, ERVFRD-1, HMGN2P46, ZNF808, KIF27, RP11-167N24.3, ZNF813, STON2, LMNTD1, AADACL3, ZNF487, G6PC2, CCT4P2, OR7E59P, RP11-347H15.5, ANKFN1, ZNF214, RP11-294O2.1, SLC16A12, ZC3H6, RP11-104C4.6, ZNF619, MCPH1, TRIM13, POLR1HASP,
BEAN1, ZNF681, OR6K1P, TRBV11-1, NDUFB4P3, CTC-523E23.10, ZNF675, WFDC6, GK5, NOS2P3, BEND4, CTD-2315A10.2, RP11-507M3.1, RP11-504P24.3, NPM1P17, RP11-351I21.6, RP1-274L7.4, GABRR3, ZNF573, RNF170, ASB18, AC144838.3, CLPS, THAP6, INSL6,
LYZL1, RP11-27M5.1, SLC19A3, AC016734.2, SPO11, GPR37L1, ZNF627, SEPTIN4, RP11-293A21.2, ZNF57, AC018880.1, AC002429.5, ME2, SMIM8, ZNF774, AC092638.1, AC093642.5, SNRPGP10, PGAM1P5, RP11-744H18.1, AC019185.2, TPTE2P6, CAMK2A, RP11-101E19.8, ZNF717,
RP1-144F13.4, RP11-90D4.4, CIR1P1, ZNF603P, RP11-294C11.8, ZIM3, SCAPER, SHISAL2A, LINC00680, RP11-15G8.1, MCTP2, HYCC2, SYCP3, ESR2, OR4N5, RP13-13A3.1, BCORP1, AC007790.4, NSUN3, TPT1P1, RP1-102G20.4, ZNF859P, ZNF814, RP11-56M3.1, CH17-128G5.1,
AC009541.1, CTD-2557P19.4, SLC35F4, DNAH7, ACOT11, CTD-2245F17.3, IL40, PRDM9, TTC6, AK4P6, OR2AT1P, DNAI4, ZNF780B, CTD-2528L19.3, TMEFF2, CALN1, TRBV11-3, GABRG1, BOLA3P2, LASP1NB, RPL12P6, RP11-780M14.1, ZNF19, RP11-451O13.1, RP11-1110J8.1,
RP11-486O13.5, DNAJC16, AC013467.1, DEFB123, OR4A21P, AC068538.2, AK7, DAP3P1, FTLP19, USP29, OAZ3, AC012354.8, RP11-52B19.10, EXPH5, SRIP3, OR2T33, SETMAR, ZNF785, AC136352.2, SLC30A4, LRIG2, RP11-74M13.4, API5P2, OR4K15, MEP1AP4,
CSNK1A1P3, EPS15P1, ZNF701, FMO6P, DEFA9P, ERCC4, OR4P1P, KLHL34, RP11-140I16.2, RP11-960H2.1, RP11-552J9.9, PFN1P2, MICOS10P2, RP11-145A3.4, IPO5P1, OR10B1P, OR56A4, PRELID3BP5, PRELID2, TAC4, ZNF563, MAN1A2P1, RPL17P43, TUBB8P10, FSCB,
ZNF28, NDUFA9P1, SFTPB, CTD-2331H12.8, TBC1D12, STAR, RP11-555K12.1, C1QBPP1, AC092646.1, IQCF3, WBP1LP1, ZNF765, DASS-161H22.6, FHP1, SEC11B, RP4-801G22.2, RPS20P21, TUNAR, RP11-730A19.5, ANK3, C3orf49, RP11-583F24.5, EMP2, CDKL1, ZNF610,
ZNF605, VDAC1P8, CH17-60O17.4, PTEN, DUX4, PKD2L2, ATP1B3P1, HNRNPA1P1, ZNF891, SEC22A, RP11-252A24.2, MIOXP1, TUBAP1, RPL31P58, IGKV1D-22, ZSCAN4, KHDC1P1, SPECC1, SFTPC, CNDP1, AC156455.2, MLYCD, CTB-167G5.6, ZNF630, ZNF571,
PRORY, RP4-725G10.3, TPTEP1, FLACC1, ZNF549, TPM3P2, RPL23AP87, HSPE1P2, ZNF611, MOBP, RP11-374M1.10, C2orf92, CYP2T3P, SIGLEC8, PRR27, SCN1A, MCM9, ENPP7P8, RP11-557C9.1, IGHV1OR15-6, MTO1, SPATA31A7, MARVELD2, OR7E125P, SPATA31C1,
RP11-58E21.1, CYP17A1, ST8SIA1, VENTXP4, FKBP4P6, ZNF557, CTC-493P15.2, SSUH2, ZNF667, CCDC171, DPPA2, ZNF788P, ZNF708, OVCH1, GGTLC2, AP000295.9, GGT2P, CYP4F30P, BMPR1AP1, TPH1, PDE4DIP, PDE6A, CATSPER2, TRDV1, KIAA2012
